microRNA set: Zfp362
Species: Mus musculus
Database: miEAA, miRTarBase mature

microRNAs (1):
- mmu-miR-758-3p
